Transcription factor: ZNF669 (zinc finger protein 669)
Species: Homo sapiens
Database: ChEA3 tissue library, upper GI
Content: genes co-expressed with the factor in samples of this tissue

Co-expressed genes (300):
ARGFX, WDR17, RP11-713H12.1, ZNF821, TERF1P1, RPL27AP, TKTL1, LINC01556, OR7E104P, DNM1P34, ZNF602P, ST13P21, CTD-2213F21.1, LCK, HMGN1P15, RLBP1, ARMC12, RP11-119H12.4, LPA, TMEM132C, RHD, SNCAIP, PPP1R2P4, TBX22, RILPL1,
MYCN, FN3K, PHTF1, WHAMM, RP11-228M15.1, RPS2P4, ZNF17, XRCC2, EEF1B2P8, SYN3, ARSF, GPR143, HAMP, TRIM5, ZNF236, RBL1, RP11-1060J15.3, PTN, FAM9C, SLC4A8, SLC14A2, C9, THUMPD1, USP49, ZNF37BP,
RP11-56B16.2, TARS3, RPS3AP42, RP11-39C10.1, MED9, NTN5, ZMAT1, TMC7, RADX, PIGB, RP11-114G11.3, ARID1A, ZBTB8B, SLC35E3, ST3GAL5, RTP4, POLN, ENO1P1, UNC119, RP11-1016B18.1, SASS6, RP11-382A20.3, CYP27C1, TYRO3, ABI2,
TIPE3, RP11-47G4.1, SLC7A14, GLUD1P3, KCNN3, RP3-522D1.2, ZYG11B, CTD-2533K21.1, ZNF197, PAAF1, RP4-728D4.3, CPAMD8, TMEM145, AL691477.1, RP11-638L3.4, PCDHB14, P2RY10, ASB4, FAM161A, CRYM, FAM86GP, CTD-2547L16.3, CDH19, ASRGL1, LAMTOR5P1,
RPS7P15, SGK3, EXTL2, CYP46A1, AC017079.4, MCOLN1, RP11-498M14.1, RRN3P1, C5AR2, RBM28, NUDT6, MS4A10, CCDC144A, SLC15A2, EIF5A2, CA6, RP11-402J6.3, RP11-1023L17.1, TCF25, AC027612.3, SLC39A8, PLXDC1, ZNF90P3, TRPC4, ARHGAP15,
HCAR1, NOP56P2, TAPT1, GCSAML, NDUFA9P1, ZNF471, ITK, COLEC11, RP11-820K3.3, IGHVII-30-43, RP3-403A15.1, ESCO2, FCAR, HOXA7, RPL3P8, GFI1B, PTPDC1, NEURL3, EXOC8, IDO2, PXDN, EIF4A1P2, GLYATL2, AP002962.1, NPR3,
RIPK2, RPSAP73, BTBD17, GLIPR1L2, ENTREP3, MILR1, ACSBG2, PRKY, FLT3LG, LRRN3, VCPIP1, ASB18, CATSPERG, ULBP1, RP11-589M4.4, RPL21P133, HIF3A, SOHLH2, CDK14, RNF24, NXPE3, DDX10P1, RPL23AP55, FBXO48, RP4-595K12.2,
ZNF99, UVSSA, RANBP6, ATP8B3, FAM86B1, MPZ, UGT1A1, RP11-820K3.2, ALG9, HPDL, TPH2, TSPYL2, RAD51AP1P1, ZNF711, LIG4, ZNF843, POU5F2, PIGX, SPACA6, INSL4, C1QTNF9B, GLRA2, PSPN, FNBP1P1, IL23R,
AC073333.1, MCF2L2, HLA-DQA1, RP11-34P1.1, LUC7L3, AC113404.1, NAAA, ZC3H11D, PPP1R3E, RP11-396M11.1, CATSPER2, RP11-1070A24.1, NCMAP, ST3GAL6, SPIB, ZNF432, WFIKKN1, CD248, ZBTB8A, SFT2D2, FAM151B, TAF11, RP11-244H3.4, RP11-362F19.2, SYT12,
SPDYE17, FO538757.1, EIF2B1, C16orf82, SNX2, SLC1A6, NBEAP1, NDNF, ZNF19, PLEKHD1, NOPCHAP1, LRRC45, MAMSTR, CELF5, GABPB2, LPIN1, MASP2, LRRC18, ZNF490, CEACAM8, RP11-15G8.1, WDR55, TENT2, RAD54B, TMEM212,
AC092933.4, SPATA6L, HSP90AB7P, AKR1B1, RPL18P10, DDX11L9, AOX2P, PAK3, NAV3, RPL21P44, ZNF542P, INTU, MIPOL1, GOLGA8N, ZNF558, CLN5, TMEM223, TMEM106A, PCDHA4, RP11-307A17.2, AC009060.1, TTC7B, MR1, MAB21L3, CLN3,
ZNF592, SUSD3, SKA1, LSAMP, PRSS50, C2CD3, PPP5D1P, SP9, GNPTG, PIWIL2, STAG3L3, MMS22L, OSBPL1A, RPL7P18, TRIM52, NALCN, ZKSCAN3, ARID2, RP11-131J4.12, HTN1, SUN3, GDNF, MYO3B, ASAP1, SSBP2
